# vldlr

Organism: Homo sapiens
Source: Harmonizome dataset GeneRIF Biological Term Annotations
Set type: biological term
Association: gene-biological term associations from literature-supported statements describing functions of genes
Measurement: association by literature curation

very low density lipoprotein receptor. The low density lipoprotein receptor (LDLR) gene family consists of cell surface proteins involved in receptor-mediated endocytosis of specific ligands. This gene encodes a lipoprotein receptor that is a member of the LDLR family and plays important roles in VLDL-triglyceride metabolism and the reelin signaling pathway. Mutations in this gene cause VLDLR-associated cerebellar hypoplasia. Alternative splicing generates multiple transcript variants encoding distinct isoforms for this gene. [provided by RefSeq, Aug 2009] (NCBI Entrez Gene Database, 7436)

Genes (22):
- ABCA1 (ATP binding cassette subfamily A member 1)
- APOC1 (apolipoprotein C1)
- APOE (apolipoprotein E)
- ARG1 (arginase 1)
- CTNNB1 (catenin beta 1)
- DAB1 (DAB adaptor protein 1)
- F8 (coagulation factor VIII)
- HIC1 (HIC ZBTB transcriptional repressor 1)
- HIF1A (hypoxia inducible factor 1 subunit alpha)
- LDLR (low density lipoprotein receptor)
- LRP1 (LDL receptor related protein 1)
- LRP6 (LDL receptor related protein 6)
- LRP8 (LDL receptor related protein 8)
- MIR23B (microRNA 23b)
- PCSK9 (proprotein convertase subtilisin/kexin type 9)
- RELN (reelin)
- SERPINB2 (serpin family B member 2)
- SERPINE1 (serpin family E member 1)
- STX5 (syntaxin 5)
- THBS2 (thrombospondin 2)
- VEGFA (vascular endothelial growth factor A)
- VLDLR (very low density lipoprotein receptor)
